Organism: Homo sapiens
Source: GTRD 20.06 (part 3 of 3)
Method: at least one ChIP-seq meta-cluster of the factor in the promoter, -1000 to +100 bp from the transcription start site

Bound genes, continued:
PGGHG, PGGT1B, PGK1, PGLS, PGLS-DT, PGM2, PGM2L1, PGM3, PGPEP1, PGR, PGRMC1, PGRMC2, PHAF1, PHC2, PHC3, PHETA1, PHF1, PHF10, PHF13, PHF14, PHF19, PHF20, PHF21A, PHF23, PHF3,
PHF6, PHF7, PHF8, PHIP, PHKB, PHKG2, PHLDA2, PHLDB1, PHLPP1, PHLPP2, PHPT1, PHRF1, PHTF2, PHYHIP, PI16, PI4KA, PI4KB, PIAS2, PIAS3, PIAS4, PICALM, PIDD1, PIERCE1, PIERCE2, PIGC,
PIGG, PIGH, PIGL, PIGN, PIGO, PIGS, PIGT, PIGV, PIGW, PIGX, PIK3AP1, PIK3CA, PIK3CA-DT, PIK3CD, PIK3CD-AS2, PIK3IP1, PIM1, PIM2, PIM3, PINX1, PIP4K2A, PIP4K2B, PIP4K2C, PIP4P2, PIP5K1B,
PIP5K1C, PIR, PISD, PITHD1, PITPNA, PITPNC1, PITPNM1, PITX1, PITX1-AS1, PITX2, PITX3, PIWIL4, PJVK, PKD1, PKD1-AS1, PKD1L2, PKD2L2, PKDCC, PKIG, PKM, PKMYT1, PKN1, PKN2, PKP2, PLA2G4E-AS1,
PLA2G6, PLAAT3, PLAU, PLAUR, PLCB2, PLCB3, PLCD1, PLCG1, PLD1, PLD2, PLD3, PLD6, PLEC, PLEKHA2, PLEKHA3, PLEKHA5, PLEKHA8P1, PLEKHB2, PLEKHF2, PLEKHG2, PLEKHG4, PLEKHG5, PLEKHG6, PLEKHH2, PLEKHH3,
PLEKHM1P1, PLEKHM2, PLEKHM3, PLEKHO1, PLGRKT, PLIN3, PLK1, PLK4, PLOD1, PLP2, PLPBP, PLPP1, PLPP6, PLPPR2, PLPPR3, PLS1, PLSCR1, PLSCR2, PLSCR3, PLSCR4, PLXNA3, PLXNB3, PMAIP1, PMEPA1, PMS1,
PMS2, PMS2P4, PNCK, PNKD, PNKP, PNMA1, PNMA8A, PNMT, PNP, PNPLA4, PNPLA6, PNPLA7, PNPO, PNPT1, PNRC1, PNRC1-DT, PODXL2, POFUT2, POFUT3, POFUT4, POGK, POGLUT3, POGZ, POLA1, POLA2,
POLD2, POLD3, POLD4, POLE, POLE2, POLE3, POLE4, POLG2, POLI, POLL, POLM, POLN, POLR1C, POLR1E, POLR1H, POLR1HASP, POLR2C, POLR2D, POLR2E, POLR2M, POLR3C, POLR3D, POLR3E, POLR3H, POLRMT,
POM121, POM121C, POMGNT2, POMP, POMT2, POP7, POR, PORCN, PORCN-DT, POU2F1, POU2F2, POU3F1, POU3F2, POU6F1, PPA2, PPAN, PPAN-P2RY11, PPARD, PPCS, PPFIA3, PPFIA4, PPHLN1, PPIA, PPIC, PPIH,
PPIL4, PPM1A, PPM1E, PPM1F, PPM1G, PPM1H, PPM1K, PPM1K-DT, PPM1M, PPM1N, PPOX, PPP1CA, PPP1CC, PPP1R12A, PPP1R12C, PPP1R14A, PPP1R14B, PPP1R15A, PPP1R15B, PPP1R16A, PPP1R16B, PPP1R18, PPP1R2, PPP1R21, PPP1R3B,
PPP1R3D, PPP1R3E, PPP1R7, PPP1R8, PPP1R9B, PPP2R2A, PPP2R3C, PPP2R5B, PPP2R5C, PPP3CC, PPP3R1, PPP4R1, PPP4R2, PPP4R3B, PPP4R3B-DT, PPP5C, PPP5D1P, PPP6C, PPP6R1, PPRC1, PPT1, PPT2, PPT2-EGFL8, PRAG1, PRAME,
PRAME-AS, PRANCR, PRCP, PRDM1, PRDM10-DT, PRDM2, PRDM4, PRDX2, PRDX3, PRDX4, PRELID1, PRELID2, PRELID3A, PRELID3B, PREPL, PREX1, PRH1, PRH1-PRR4, PRICKLE1, PRICKLE3, PRIM1, PRIMPOL, PRKAA1, PRKACB, PRKAG1,
PRKAG2, PRKAR1A, PRKAR1B, PRKAR1B-AS1, PRKAR2A, PRKAR2A-AS1, PRKCB, PRKCD, PRKCG, PRKCI, PRKCQ, PRKCQ-AS1, PRKCZ, PRKCZ-DT, PRKD2, PRKD3, PRKD3-DT, PRKDC, PRKN, PRKRA, PRKRIP1, PRKX, PRMT2IP, PRMT3, PRMT6,
PRMT7, PRMT9, PRNP, PROCA1, PRODHLP, PRORP, PRORSD1P, PROS1, PROSER1, PROSER2, PRPF18, PRPF19, PRPF40B, PRPF6, PRPH, PRPSAP2, PRR14L, PRR16, PRR4, PRR5, PRRC2A, PRRC2B, PRRT1, PRRT2, PRRT3,
PRSS27, PRUNE1, PRX, PRXL2B, PRXL2C, PSD, PSD2-AS1, PSEN2, PSENEN, PSMA1, PSMA3-AS1, PSMA4, PSMA7, PSMB9, PSMC2, PSMC3, PSMC3IP, PSMC4, PSMD12, PSMD13, PSMD2, PSMD3, PSMD6, PSMD7-DT, PSMD8,
PSMD9, PSME1, PSME3, PSMF1, PSMG2, PSMG3, PSMG3-AS1, PSMG4, PSPC1, PSPH, PSRC1, PSTK, PSTPIP2, PTAR1, PTBP3, PTCD1, PTEN, PTGER1, PTGER2, PTGER3, PTGER4, PTGES3, PTGFRN, PTGR2, PTGR3,
PTGS1, PTK6, PTK7, PTMA, PTMS, PTP4A1, PTP4A2, PTPA, PTPN1, PTPN12, PTPN18, PTPN21, PTPN23-DT, PTPN6, PTPN9, PTPRA, PTPRCAP, PTPRH, PTPRJ, PTPRS, PTPRU, PTRH1, PTRHD1, PTTG1IP, PUM1,
PUM2, PURA, PURB, PURG, PUS1, PUS10, PUS7L, PWWP2A, PWWP2B, PWWP3A, PXK, PXMP2, PXN, PYCR1, PYCR2, PYCR3, PYGO2, PYM1, PYURF, QARS1, QKI, QRICH1, QSER1, QSOX1, QSOX2,
QTMAN, QTRT1, R3HDM2, R3HDM2-DT, RAB10, RAB11A, RAB11FIP2, RAB11FIP3, RAB11FIP4, RAB11FIP5, RAB12, RAB1B, RAB20, RAB21, RAB22A, RAB24, RAB28, RAB29, RAB2A, RAB31, RAB32, RAB35, RAB35-AS1, RAB37, RAB39A,
RAB3D, RAB3GAP2, RAB3IL1, RAB40C, RAB43, RAB4B, RAB5C, RAB6A, RAB8A, RAB9A, RABEP2, RABEPK, RABGAP1, RABGAP1L, RABGAP1L-DT, RABGGTA, RABL2B, RABL6, RAC1, RAC2, RAC3, RAD17, RAD18, RAD21, RAD21-AS1,
RAD21L1, RAD23A, RAD23B, RAD51AP2, RAD51C, RAD51D, RAD52, RAD54B, RAD9A, RAD9B, RAET1K, RAG1, RAI14, RALB, RALGAPA1, RALGAPA2, RALGDS, RALGPS1, RALGPS2, RAN, RANBP1, RANBP10, RANBP3, RANBP3-DT, RANBP9,
RANGAP1, RAP1GAP, RAP2B, RAP2C, RAP2C-AS1, RAPGEF2, RAPGEF3, RAPGEFL1, RARA, RARG, RARS1, RARS2, RASA1, RASA3, RASGEF1A, RASGEF1C, RASGRP2, RASIP1, RASL11A, RASSF1, RASSF4, RASSF5, RASSF6, RAVER2, RBAKDN,
RBBP9, RBFA, RBFOX2, RBKS, RBL2, RBM12, RBM15, RBM15B, RBM17, RBM20, RBM25, RBM27, RBM27-POU4F3, RBM28, RBM33, RBM33-DT, RBM38, RBM4, RBM4B, RBM7, RBMX, RBMX2, RBPJ, RBPJL, RBPMS,
RBSN, RBX1, RCAN1, RCAN2-DT, RCAN3, RCC1, RCC2, RCCD1, RCL1, RCN3, RCOR3, RCSD1, RDH13, RECK, RECQL4, REEP2, REEP5, REEP6, REL, REL-DT, RELA, RELB, RELL2, RENBP, RERE,
RERG, RESF1, RETREG2, REV1, REV3L, REX1BD, REXO2, REXO4, RFC1, RFC2, RFESD, RFFL, RFK, RFT1, RFWD3, RFX1, RFX2, RFX5, RFX5-AS1, RFX7, RGCC, RGL1, RGL2, RGS10, RGS12,
RGS14, RGS16, RGS2, RGS5, RGS9, RHBDD1, RHBDD2, RHBDF1, RHBDF2, RHCE, RHEB, RHOA, RHOB, RHOBTB2, RHOBTB2-AS1, RHOBTB3, RHOC, RHOF, RHOG, RHOQ, RHOT1, RHOT2, RHPN1, RHPN1-AS1, RIBC1,
RIC1, RIC8A, RILPL2, RIMOC1, RIMS3, RING1, RIPK1, RIPOR3, RIT1, RLIG1, RMC1, RMDN2, RMDN3, RMI1, RMI2, RMND5A, RMND5B, RMP64, RN7SKP168, RN7SKP192, RN7SL2, RN7SL443P, RN7SL521P, RN7SL774P, RNA5SP146,
RNA5SP155, RNA5SP174, RNA5SP207, RNA5SP212, RNA5SP324, RNA5SP434, RNA5SP478, RNA5SP493, RNA5SP528, RNASE4, RNASEH2A, RNASEH2B, RNASEK, RNASEK-C17orf49, RNF10, RNF103, RNF103-CHMP3, RNF11, RNF115, RNF123, RNF130, RNF138, RNF14, RNF141, RNF145,
RNF146, RNF150, RNF157, RNF157-AS1, RNF167, RNF168, RNF182, RNF19A, RNF19B, RNF207, RNF213, RNF214, RNF215, RNF216, RNF216P1, RNF217, RNF220, RNF225, RNF227, RNF24, RNF34, RNF38, RNF43, RNF44, RNF6,
RNFT1, RNFT1-DT, RNFT2, RNGTT, RNH1, RNPEP, RNPEPL1, RNU12, RNU2-37P, RNU2-4P, RNU6-1, RNU6-169P, RNU6-2, RNU6-8, RNU6-9, RNU6ATAC, RNU7-27P, RNVU1-19, RNVU1-28, RNVU1-4, RNY3, RNY3P11, ROCK1, ROCK1P1, RORA-AS1,
RP9, RP9P, RPA3, RPAIN, RPAP1, RPAP2, RPF2, RPGR, RPL10, RPL12, RPL13P5, RPL15, RPL17, RPL17-C18orf32, RPL18, RPL18A, RPL18AP2, RPL21, RPL21P122, RPL23A, RPL23AP79, RPL23AP82, RPL26, RPL27A, RPL35,
RPL36AL, RPL37, RPL37A, RPL37A-DT, RPL39L, RPL7A, RPLP2, RPN1, RPP21, RPPH1, RPRM, RPS10, RPS10-NUDT3, RPS14, RPS15, RPS15A, RPS15P9, RPS16, RPS19BP1, RPS20, RPS27A, RPS28, RPS2P36, RPS2P52, RPS3A,
RPS6KA1, RPS6KA3, RPS6KA4, RPS6KA5, RPS6KC1, RPS6KL1, RPSAP31, RPUSD1, RPUSD4, RRAGC-DT, RRBP1, RREB1, RRM2B, RRN3, RRP1, RRP15, RRP1B, RRP36, RRP7BP, RRP8, RRP9, RSAD1, RSAD2, RSBN1, RSBN1L,
RSPH1, RSPH1-DT, RSRC1, RSRP1, RTBDN, RTBDN-AS1, RTEL1, RTEL1-TNFRSF6B, RTKN, RTKN2, RTL8A, RTL8C, RTN3, RTN4, RTN4R, RTTN, RUFY1, RUNDC3A, RUNX1T1, RUSC1, RUSC2, RUVBL1, RUVBL1-AS1, RUVBL2, RXYLT1,
RYK, S100A11, S100A16, S100A2, S100PBP, S100Z, SAAL1, SACK1A, SACK1G, SACS, SAE1, SAMD10, SAMD11, SAMD13, SAMD15, SAMD3, SAMD4A, SAMD8, SAMSN1-AS1, SANBR, SAP130, SAP18, SAP30, SAP30-DT, SAP30L,
SAP30L-AS1, SAR1A, SAR1B, SARAF, SART1, SAT1, SAT1-DT, SATB2, SAV1, SAXO2, SAXO3, SAXO6, SBDS, SBDSP1, SBF1, SBF2-AS1, SBNO2, SCAANT1, SCAF11, SCAF4, SCAF8, SCAI, SCAMP2, SCAMP3, SCAMP5,
SCAND1, SCAND3, SCAPER, SCARB1, SCARB2, SCARNA17, SCD, SCFD1, SCG3, SCG5, SCLT1, SCLY, SCMH1, SCMH1-DT, SCML2, SCN1B, SCN4A, SCN5A, SCNN1A, SCO2, SCRIB, SCRN2, SCRN3, SDC1, SDC3,
SDCBP, SDCCAG8, SDE2, SDHAF4, SDHAP1, SDHB, SDSL, SEC11C, SEC13, SEC14L1, SEC14L5, SEC1P, SEC22A, SEC22C, SEC24B, SEC24B-AS1, SEC31A, SEC61A1, SEC62, SECISBP2, SECISBP2L, SEL1L, SEL1L3, SELENOH, SELENOM,
SELENOOLP, SELENOS, SEMA3C, SEMA4B, SEMA4F, SEMA7A, SENP1, SENP3, SENP5, SENP6, SEPHS1, SEPHS1P6, SEPTIN1, SEPTIN4, SEPTIN5, SEPTIN7P13, SEPTIN7P2, SEPTIN7P9, SEPTIN8, SEPTIN9, SERHL, SERINC3, SERINC5, SERPINB1, SERPINB9,
SERTAD1, SERTAD2, SERTAD3, SERTAD3-AS1, SESN1, SESN2, SESN3, SET, SETD1B, SETD5, SETD9, SETDB2, SETMAR, SETX, SEZ6, SEZ6L2, SF3A1, SF3B1, SF3B2, SF3B4, SF3B6, SFMBT2, SFTA2, SFXN1, SFXN5,
SGK1, SGK3, SGMS1, SGO2, SGPL1, SGSM1, SGSM2, SGSM3, SH2B1, SH2B2, SH2B3, SH2D3C, SH2D7, SH3BGRL2, SH3BP1, SH3RF1, SH3TC1, SH3YL1, SHARPIN, SHC1, SHC4, SHCBP1, SHFL, SHISA8, SHLD2,
SHMT1, SHOC2, SHOX2, SIAE, SIAH1, SIDT2, SIGMAR1, SIK2, SIL1, SIN3B, SINHCAF, SIPA1, SIPA1L1, SIPA1L3, SIRAL1, SIRT1, SIRT3, SIRT5, SIRT6, SIRT7, SIX4, SIX5, SKA1, SKA3, SKAP2,
SKIC2, SKIC3, SKIC8, SKIDA1, SKIL, SLBP, SLC10A3, SLC10A7, SLC11A2, SLC12A4, SLC12A5, SLC12A5-AS1, SLC12A6, SLC14A1, SLC16A13, SLC16A3, SLC17A5, SLC17A7, SLC19A1, SLC19A2, SLC1A5, SLC20A1, SLC20A2, SLC22A31, SLC22A4,
SLC23A1, SLC24A1, SLC25A10, SLC25A11, SLC25A12, SLC25A13, SLC25A16, SLC25A19, SLC25A20, SLC25A25, SLC25A27, SLC25A30, SLC25A32, SLC25A33, SLC25A35, SLC25A36, SLC25A37, SLC25A39, SLC25A40, SLC25A42, SLC25A43, SLC25A45, SLC25A48, SLC25A5, SLC25A5-AS1,
SLC26A6, SLC27A1, SLC27A2, SLC27A5, SLC29A1, SLC29A2, SLC29A3, SLC2A1-DT, SLC2A13, SLC2A6, SLC30A1, SLC30A5, SLC30A6, SLC30A6-DT, SLC30A7, SLC31A1, SLC31A2, SLC33A1, SLC35A3, SLC35B1, SLC35B3, SLC35C1, SLC35D2, SLC35D4, SLC35E1,
SLC35E2B, SLC35E3, SLC35E4, SLC35F2, SLC35F5, SLC35F6, SLC35H1, SLC37A3, SLC37A4, SLC38A10, SLC38A12, SLC38A2, SLC38A2-AS1, SLC38A4-AS1, SLC38A9, SLC39A1, SLC39A11, SLC39A13, SLC39A14, SLC39A3, SLC39A4, SLC39A6, SLC39A7, SLC39A8, SLC40A1,
SLC41A3, SLC41A3-AS1, SLC43A1, SLC43A3, SLC44A1, SLC45A4, SLC46A1, SLC46A3, SLC49A4, SLC4A2, SLC4A7, SLC4A8, SLC50A1, SLC52A2, SLC5A6, SLC60A2, SLC60A2-DT, SLC61A1, SLC66A1, SLC67A2, SLC6A6, SLC6A8, SLC6A9, SLC71A1, SLC71A2,
SLC7A1, SLC7A5, SLC7A5-AS1, SLC7A6, SLC7A6OS, SLC7A7, SLC8A2, SLC8B1, SLC9A1, SLC9A5, SLC9A6, SLC9A8, SLC9B1, SLC9D1, SLCO3A1, SLEAR, SLF2, SLK, SLTM, SLX9, SMAD2, SMAD4, SMAD6, SMAD7, SMAP1,
SMAP2, SMARCA1, SMARCA2, SMARCA4, SMARCAD1, SMARCAD1-DT, SMARCD1, SMARCD3, SMC1A, SMC3, SMC4, SMC5, SMC6, SMCO4, SMDT1, SMG1, SMG1P1, SMG1P3, SMG1P5, SMG5, SMG7, SMG9, SMIM1, SMIM10L1, SMIM10L2A,
SMIM10L2B, SMIM12, SMIM13, SMIM14, SMIM14-DT, SMIM15, SMIM19, SMIM2-AS1, SMIM20, SMIM29, SMIM7, SMNDC1, SMO, SMOX, SMPD1, SMPD4, SMS, SMURF1, SMYD2, SMYD3, SNAI3, SNAP23, SNAP29, SNAP47, SNAPC1,
SNAPC2, SNAPC3, SNAPC5, SNAPIN, SNCA, SNCA-AS1, SND1, SNF8, SNHG11, SNHG12, SNHG15, SNHG25, SNHG26, SNHG31, SNHG32, SNHG33, SNHG4, SNHG7, SNHG8, SNORA14B, SNORA16A, SNORA24, SNORA48, SNORA50C, SNORD104,
SNORD12C, SNORD2, SNORD3J, SNORD42B, SNORD48, SNORD54, SNORD58A, SNORD58B, SNORD59A, SNRK, SNRNP200, SNRNP40, SNRPA1, SNRPD1, SNRPD3, SNRPE, SNRPG, SNTB2, SNU13, SNUPN, SNX12, SNX13, SNX14, SNX17, SNX18,
SNX19, SNX2, SNX22, SNX24, SNX25, SNX29, SNX30, SNX30-DT, SNX33, SNX4, SNX8, SOCS2, SOCS2-AS1, SOCS3, SOCS3-DT, SOCS4, SOCS5, SOCS6, SOCS7, SOD1, SOD2, SOHLH2, SON, SORD, SOS1,
SOS2, SOX12, SOX2-OT, SOX6, SP1, SP4, SP5, SP6, SP8, SPA17, SPACA6, SPACA9, SPAG1, SPAG4, SPAG5, SPAG7, SPATA20, SPATA24, SPATA32, SPATA4, SPATA6, SPATS2, SPC24, SPCS2, SPCS3-AS1,
SPECC1L, SPECC1L-ADORA2A, SPEN, SPEN-AS1, SPESP1, SPG11, SPHK1, SPHK2, SPI1, SPICE1, SPIDR, SPIN1, SPIN2B, SPIN3, SPIN4, SPINK4, SPIRE2, SPMIP8, SPNS1, SPNS2, SPOCD1, SPOP, SPOPL, SPOUT1, SPPL2B,
SPPL3, SPR, SPRED2, SPRED3, SPRING1, SPRY2, SPRY4, SPRYD3, SPRYD4, SPRYD7, SPSB1, SPTAN1, SPTB, SPTBN1, SPTBN4, SPTLC1, SPTSSA, SQLE, SQLE-DT, SQSTM1, SRA1, SRBD1, SRC, SRCIN1, SRD5A3,
SRD5A3-AS1, SREBF1, SREBF2, SREK1, SRF, SRM, SRP14, SRP14-DT, SRP54, SRP68, SRP9, SRPRB, SRRD, SRRM1, SRRM2, SRRM2-AS1, SRRM3, SRRT, SRSF11, SRSF2, SRSF4, SRSF5, SRSF7, SRSF8, SRSF9,
SRXN1, SS18L1, SSB, SSBP2, SSBP3, SSBP4, SSC4D, SSH1, SSH2, SSR1, SSR4P1, SSTR5-AS1, SSX2IP, ST13, ST3GAL1, ST3GAL5, ST6GAL1, ST6GALNAC6, ST7L, ST8SIA6, STAB1, STAG1, STAG1-DT, STAG2, STAG3,
STAG3L4, STAG3L5P, STAM, STAM-DT, STAMBP, STAP2, STARD10, STARD3, STARD4, STARD6, STARD7, STARD8, STARD9, STAT1, STAT2, STAT3, STAT5A, STAU2, STC2, STEAP1, STEAP3, STIL, STIM1, STIMATE, STIMATE-MUSTN1,
STK10, STK11, STK11IP, STK16, STK17A, STK17B, STK24, STK32C, STK38, STK38L, STKLD1, STMN3, STMP1, STN1, STOM, STOML2, STON2, STPG1, STRADA, STRBP, STRIP1, STRIP2, STRN, STRN4, STT3B,
STX10, STX12, STX16, STX16-NPEPL1, STX17, STX18, STX18-AS1, STX1A, STX3, STX4, STX6, STX8, STXBP1, STXBP3, STXBP5, STXBP5-AS1, STYX, SUB1, SUFU, SUGCT, SUGT1, SUGT1-DT, SUGT1P1, SUGT1P3, SUGT1P4-STRA6LP,
SUGT1P4-STRA6LP-CCDC180, SUMF2, SUMO2, SUN1, SUN2, SUPT16H, SUPT20H, SUPT3H, SUPT4H1, SUPT5H, SUSD1, SUSD3, SUSD4, SUSD6, SUV39H1, SUV39H2, SVIP, SVOP, SWSAP1, SYBU, SYCE2, SYCE3, SYCN, SYCP2, SYDE2,
SYF2, SYK, SYMPK, SYN1, SYN2, SYNC, SYNCRIP, SYNE2, SYNGAP1, SYNGR1, SYNGR2, SYNGR3, SYNGR4, SYNJ1, SYNJ2, SYNRG, SYP, SYT5, SYT7, SYTL1, SYTL2, TAB1, TAB2, TAB3, TACC3,
TADA3, TAF1, TAF10, TAF12, TAF15, TAF1B, TAF1D, TAF2, TAF3, TAF4B, TAF5L, TAF6, TAF6L, TAF7, TAF8, TAF9, TAFA2, TAFAZZIN, TAGLN2, TAL1, TALDO1, TAMM41, TANC1, TANGO2, TAOK1,
TAOK2, TAOK3, TAP1, TAP2, TAPBP, TARDBP, TARS1, TASOR, TASOR2, TATDN1, TAX1BP1-AS1, TBC1D10B, TBC1D13, TBC1D14, TBC1D17, TBC1D19, TBC1D24, TBC1D25, TBC1D2B, TBC1D31, TBC1D4, TBC1D5, TBC1D9B, TBCC, TBCCD1,
TBCD, TBCEL, TBKBP1, TBL1X, TBL1XR1, TBL2, TBL3, TBPL1, TBX1, TBX18, TBX6, TBXAS1, TCAF1, TCAIM, TCAM1P, TCEA1, TCEANC, TCEANC2, TCF12, TCF19, TCF25, TCF3, TCF4, TCF7L2, TCFL5,
TCHP, TCOF1, TCP11L2, TCTA, TCTN1, TCTN2, TDH, TDP1, TDP2, TDRD3, TDRD7, TDRKH, TDRKH-AS1, TEAD1, TEAD2, TEAD3, TEAD4, TEC, TECPR1, TECPR2, TEDC1, TEF, TEFM, TEKT3, TEKTIP1,
TENT4A, TENT5A, TENT5C-DT, TEP1, TERF1, TERF2, TES, TESC, TESK1, TESMIN, TET2, TET3, TEX10, TEX14, TEX38, TEX9, TFAM, TFAP2A, TFAP4, TFB1M, TFB2M, TFDP1, TFDP2, TFG, TFR2,
TGDS, TGFB1, TGFBR1, TGFBR3L, TGIF1, TGIF2, TGM2, TGOLN2, THAP1, THAP12, THAP8, THAP9-AS1, THBS3, THEM4, THNSL1, THOC1, THOC3, THUMPD2, THUMPD3-AS1, TICAM1, TICAM2, TICRR, TIFA, TIGAR, TIGD1,
TIGD3, TIGD6, TIMCC, TIMELESS, TIMM10B, TIMM21, TIMM22, TIMMDC1, TINF2, TIPARP, TIPE1, TIPIN, TIPRL, TIRAP, TJAP1, TJP1, TJP2, TJP3, TK1, TK2, TKFC, TLCD3A, TLCD3B, TLCD4, TLCD4-RWDD3,
TLCD5, TLE3, TLE6, TLK1, TLK2, TLL2, TLN1, TLN2, TM2D1, TM2D2, TM4SF19-AS1, TM6SF1, TM7SF2, TM7SF3, TM9SF3, TMA16, TMBIM1, TMBIM4, TMBIM6, TMC4, TMC6, TMCC1, TMCC1-DT, TMCC2, TMCO4,
TMED2, TMED5, TMED8, TMEM106B, TMEM106C, TMEM109-DT, TMEM116, TMEM123, TMEM123-DT, TMEM126A, TMEM128, TMEM129, TMEM131L, TMEM132B, TMEM141, TMEM143, TMEM144, TMEM145, TMEM147, TMEM147-AS1, TMEM14A, TMEM14B, TMEM14B-DT, TMEM14C, TMEM150A,
TMEM161B, TMEM161B-DT, TMEM165, TMEM168, TMEM169, TMEM170A, TMEM179, TMEM179B, TMEM182, TMEM184B, TMEM187, TMEM191A, TMEM198, TMEM198B, TMEM200A, TMEM201, TMEM208, TMEM216, TMEM219, TMEM222, TMEM223, TMEM230, TMEM232, TMEM237, TMEM243,
TMEM248, TMEM250, TMEM256, TMEM259, TMEM263, TMEM266, TMEM267, TMEM33, TMEM35B, TMEM37, TMEM38A, TMEM38B, TMEM39B, TMEM41A, TMEM43, TMEM45A, TMEM50A, TMEM50B, TMEM51, TMEM52, TMEM53, TMEM54, TMEM59, TMEM60, TMEM62,
TMEM63B, TMEM64, TMEM69, TMEM70, TMEM79, TMEM80, TMEM86A, TMEM86B, TMEM87B, TMEM9, TMEM91, TMEM97, TMOD1, TMPO, TMPOP2, TMPPE, TMSB10, TMSB4X, TMTC4, TMUB2, TNFAIP2, TNFRSF10B, TNFRSF12A, TNFRSF19, TNFRSF1A,
TNFRSF1B, TNFRSF21, TNFSF12, TNFSF12-TNFSF13, TNFSF9, TNIK, TNIP2, TNK1, TNK2, TNPO1, TNRC18, TNRC6A, TNRC6B, TNRC6C, TNRC6C-AS1, TOB2, TOE1, TOLLIP, TOLLIP-DT, TOM1, TOM1L1, TOMM20, TOMM20L, TOMM22, TOMM5,
TOMM6, TOP1, TOP3B, TOR1A, TOR1AIP2, TOR1B, TOR4A, TP53BP1, TP53BP2, TP53INP1, TP53INP2, TP53RK, TP73, TPCN2, TPD52, TPD52L1, TPD52L2, TPI1P2, TPK1, TPM1, TPM3, TPM3P9, TPM4, TPR, TPRA1,
TPRG1L, TPRKB, TPRN, TPST1, TPT1, TPTEP1, TRA2A, TRA2B, TRABD, TRABD2B, TRADD, TRAF3, TRAF3IP2-AS1, TRAF4, TRAF6, TRAFD1, TRAK1, TRAM1, TRAM2, TRAM2-AS1, TRAP1, TRAPPC14, TRAPPC2, TRAPPC5, TRAPPC9,
TRGV7, TRIAP1, TRIB1, TRIB2, TRIB3, TRIM11, TRIM14, TRIM24, TRIM27, TRIM28, TRIM3, TRIM33, TRIM36, TRIM37, TRIM39, TRIM45, TRIM47, TRIM52, TRIM59, TRIM59-IFT80, TRIM62, TRIM65, TRIM67, TRIO, TRIOBP,
TRIP10, TRIP11, TRIP13, TRIP4, TRIP6, TRIR, TRMO, TRMT1, TRMT2A, TRMT44, TRMT6, TRMT61B, TRMU, TRNAU1AP, TRNT1, TRPA1, TRPC1, TRPC4AP, TRPM7, TRPT1, TSC1, TSC22D1, TSC22D2, TSC22D4, TSEN15,
TSEN2, TSEN34, TSEN54, TSFM, TSGA10, TSHR, TSKU, TSKU-AS1, TSN, TSNARE1, TSNAX, TSNAX-DISC1, TSNAX-DT, TSNAXIP1, TSPAN10, TSPAN12, TSPAN13, TSPAN14, TSPAN15, TSPAN17, TSPAN31, TSPAN7, TSPYL2, TSR1, TSR3,
TSSK3, TST, TSTD2, TSTD3, TTC13, TTC17, TTC19, TTC21A, TTC21B, TTC23, TTC32, TTC33, TTC39B, TTC39C, TTC4, TTC7A, TTC7B, TTC9B, TTC9C, TTF2, TTK, TTL, TTLL1, TTLL10, TTLL11,
TTLL12, TTLL13, TTLL4, TTPAL, TTYH1, TUBA1B, TUBA1C, TUBA3FP, TUBA4A, TUBB, TUBB3, TUBB8, TUBGCP3, TUBGCP4, TUBGCP5, TUBGCP6, TUFM, TULP4, TUSC2, TUSC3, TUT4, TUT7, TVP23B, TXNDC12, TXNDC15,
TXNDC17, TXNDC5, TXNDC9, TXNIP, TXNL1, TXNL4A, TXNRD1, TYMP, TYMS, TYRO3, TYW5, TZMP1, U2AF1L4, U2AF2, U2SURP, U2SURP-AS1, UAP1, UBA1, UBA2, UBA6, UBA6-DT, UBAC1, UBAC2, UBAC2-AS1, UBALD1,
UBALD2, UBAP2L, UBASH3A, UBB, UBC, UBE2D2, UBE2E1, UBE2E2, UBE2E2-DT, UBE2E3, UBE2F, UBE2F-SCLY, UBE2G2, UBE2H, UBE2I, UBE2I-AS1, UBE2J1, UBE2J2, UBE2K, UBE2L3, UBE2N, UBE2O, UBE2R2, UBE2S, UBE2V2,
UBE2Z, UBE3D, UBFD1, UBIAD1, UBL4A, UBL5, UBL7, UBL7-DT, UBOX5, UBP1, UBQLN2, UBQLN4, UBR1, UBR3, UBR5, UBTD1, UBTD2, UBTF, UBXN10, UBXN2B, UBXN6, UCKL1, UCP2, UFL1, UGDH,
UGDH-AS1, UGGT2, UGP2, UHRF2, UIMC1, ULBP1, ULK1, ULK3, UMAD1, UNC119, UNC13A, UNC13D, UNC45A, UNC5B, UNC79, UNKL, UNKL-AS1, UPF1, UPF3A, UPF3B, UPP1, UPP2, UQCC3, UQCC5, UQCC6,
UQCRC1, UQCRFS1-DT, UQCRH, UQCRQ, URB2, URGCP, URI1, URM1, UROD, UROS, USF1, USF2, USHBP1, USO1, USP1, USP11, USP12, USP14, USP15, USP19, USP2, USP2-AS1, USP20, USP21, USP22,
USP24, USP25, USP27X, USP27X-DT, USP28, USP3, USP32, USP33, USP34, USP34-DT, USP37, USP38, USP38-DT, USP39, USP4, USP47, USP49, USP53, USP6NL, USP7, USP8, USP9X, UTP18, UTP23, UTP3,
UTS2B, UXS1, VAC14, VAMP1, VAMP2, VAMP4, VAMP8, VANGL2, VAPA, VAPB, VARS1, VARS2, VASP, VAT1, VAV1, VBP1, VCF1, VCL, VCPKMT, VDAC1, VDAC2, VEGFA, VEGFB, VEZF1, VGF,
VHL, VILL, VIM, VIM-AS1, VIRMA, VIRMA-DT, VMP1, VPS11, VPS13A, VPS13D, VPS18, VPS26A, VPS26C, VPS28, VPS29, VPS35L, VPS36, VPS37A, VPS37B, VPS39, VPS4A, VPS51, VPS53, VPS54, VPS72,
VPS8, VPS9D1, VPS9D1-AS1, VRK2, VRTN, VSIG10L, VSIR, VSNL1, VTA1, VWA1, VWA7, VWA8, VWA8-AS1, VWDE, WAC, WARS1, WASF1, WASF2, WASF3, WASHC2C, WASHC2FP, WASHC5, WASL, WASL-DT, WBP4,
WDFY1, WDFY3, WDFY3-AS2, WDHD1, WDR1, WDR12, WDR13, WDR18, WDR19, WDR24, WDR25, WDR26, WDR27, WDR31, WDR33, WDR37, WDR41, WDR43, WDR44, WDR45, WDR45B, WDR54, WDR6, WDR62, WDR70,
WDR76, WDR81, WDR83, WDR87, WDR89, WDSUB1, WDTC1, WEE1, WHR1, WHSC1L2P, WIPF3, WIPI1, WIZ, WNK1, WNK2, WNK4, WNT3, WRAP53, WRN, WRNIP1, WSB1, WSB2, WSCD2, WT1, WT1-AS,
WTAP, WWC2, WWC2-AS1, WWC2-AS2, WWOX, WWP1, WWP2, XIAP, XK, XKR9, XPNPEP1, XPNPEP3, XPO1, XPO4, XPO6, XPO7, XPOT, XPOTP1, XRCC1, XRCC2, XRCC3, XRN1, XRRA1, XXYLT1, YAE1,
YAE1-DT, YAF2, YARS1, YBX1, YBX3, YEATS2, YEATS4, YIF1B, YIPF2, YIPF3, YIPF4, YIPF6, YIPF7, YJEFN3, YJU2, YKT6, YLPM1, YME1L1, YOD1, YPEL3, YPEL3-DT, YPEL4, YTHDC1, YTHDF2, YWHAB,
YWHAE, YWHAG, YWHAH, YWHAQ, YWHAZ, Y_RNA, Z82244.2, Z93241.1, Z99572.1, Z99943.1, ZAR1L, ZBED5, ZBED8, ZBED8L, ZBTB11-AS1, ZBTB12, ZBTB14, ZBTB17, ZBTB2, ZBTB20, ZBTB24, ZBTB35, ZBTB37, ZBTB38, ZBTB4,
ZBTB40, ZBTB42, ZBTB44, ZBTB44-DT, ZBTB49, ZBTB7A, ZBTB7B, ZBTB7C, ZC2HC1C, ZC3H10, ZC3H12A, ZC3H15, ZC3H4, ZC3H6, ZC3H7A, ZC3H7B, ZC3H8, ZC4H2, ZCCHC12, ZCCHC14, ZCCHC17, ZCCHC2, ZCCHC24, ZCCHC7, ZCCHC9,
ZCRB1, ZCWPW1, ZCWPW2, ZDHHC1, ZDHHC12, ZDHHC16, ZDHHC17, ZDHHC20, ZDHHC21, ZDHHC23, ZDHHC4, ZDHHC5, ZDHHC8, ZDHHC8BP, ZEB1, ZEB1-AS1, ZEB2, ZER1, ZFAND1, ZFAND2A, ZFAND2A-DT, ZFAND2B, ZFAND4, ZFAS1, ZFAT,
ZFP1, ZFP30, ZFP36L1, ZFP41, ZFP69, ZFP90, ZFPM2, ZFR, ZFTRAF1, ZFX, ZFX-AS1, ZFYVE21, ZFYVE28, ZGPAT, ZGRF1, ZHX1, ZHX1-C8orf76, ZIC2, ZKSCAN1, ZKSCAN2, ZKSCAN2-DT, ZKSCAN5, ZMIZ1, ZMIZ1-AS1, ZMIZ2,
ZMYM2, ZMYM3, ZMYM4, ZMYM5, ZMYM6, ZMYND11, ZMYND12, ZMYND19, ZNF10, ZNF121, ZNF134, ZNF136, ZNF143, ZNF143-AS1, ZNF148, ZNF16, ZNF177, ZNF18, ZNF181, ZNF184, ZNF185, ZNF195, ZNF200, ZNF202, ZNF212,
ZNF213, ZNF213-AS1, ZNF217, ZNF219, ZNF227, ZNF23, ZNF236, ZNF236-DT, ZNF248, ZNF25, ZNF25-DT, ZNF26, ZNF266, ZNF267, ZNF271P, ZNF274, ZNF276, ZNF280B, ZNF280C, ZNF280D, ZNF292, ZNF3, ZNF311, ZNF318, ZNF321P,
ZNF322, ZNF329, ZNF335, ZNF34, ZNF341, ZNF341-AS1, ZNF343, ZNF346, ZNF35, ZNF354A, ZNF358, ZNF385A, ZNF395, ZNF398, ZNF408, ZNF410, ZNF425, ZNF428, ZNF436, ZNF436-AS1, ZNF438, ZNF446, ZNF449, ZNF48, ZNF485,
ZNF487, ZNF488, ZNF497, ZNF501, ZNF502, ZNF510, ZNF514, ZNF518A, ZNF518B, ZNF524, ZNF526, ZNF529, ZNF529-AS1, ZNF544, ZNF549, ZNF555, ZNF558, ZNF567, ZNF56P, ZNF575, ZNF580, ZNF581, ZNF589, ZNF593, ZNF594,
ZNF594-DT, ZNF596, ZNF598, ZNF600, ZNF607, ZNF609, ZNF611, ZNF620, ZNF621, ZNF622, ZNF624, ZNF627, ZNF628, ZNF629, ZNF638, ZNF639, ZNF641, ZNF652, ZNF652-AS1, ZNF653, ZNF655, ZNF669, ZNF670, ZNF670-ZNF695, ZNF688,
ZNF692, ZNF692-DT, ZNF696, ZNF7, ZNF706, ZNF713, ZNF721, ZNF726, ZNF74, ZNF746, ZNF747, ZNF747-DT, ZNF75D, ZNF76, ZNF761, ZNF764, ZNF767P, ZNF768, ZNF770, ZNF775, ZNF780A, ZNF784, ZNF786, ZNF789, ZNF799,
ZNF8, ZNF8-DT, ZNF8-ERVK3-1, ZNF800, ZNF805, ZNF816, ZNF816-ZNF321P, ZNF821, ZNF83, ZNF839, ZNF84, ZNF84-DT, ZNF843, ZNF845, ZNF852, ZNF865, ZNF891, ZNF892, ZNFX1, ZNRF1, ZNRF2, ZPR1, ZRSR2, ZSCAN12, ZSCAN18,
ZSCAN21, ZSCAN29, ZSCAN30, ZSCAN31, ZSCAN9, ZSWIM7, ZSWIM9, ZXDC, ZYG11A, ZYG11B, ZZEF1, ZZZ3

Factor: HMGN3 (high mobility group nucleosomal binding domain 3)
